Phenotype: Short philtrum
Species: Homo sapiens
Database: Human Phenotype Ontology gene annotations
Description: Distance between nasal base and midline upper lip vermilion border more than 2 SD below the mean. Alternatively, an apparently decreased distance between nasal base and midline upper lip vermilion border.
Identifier: HP:0000322
Synonyms: Decreased height of philtrum; Decreased length of philtrum; Decreased vertical dimension of philtrum; Vertical hypoplasia of philtrum
Parent terms: is a Abnormality of the philtrum

Genes with this phenotype in their diseases (268):
- ACBD6: neurodevelopmental disorder with progressive movement abnormalities (OMIM:620785, 2/45)
- ADAMTS3: Hennekam syndrome (ORPHA:2136, occasional)
- ADAMTSL1: Microcephaly-facial dysmorphism-ocular anomalies-multiple congenital anomalies syndrome (ORPHA:521445, frequent)
- AFF3: KINSSHIP syndrome (OMIM:619297, 7/17)
- AHDC1: AHDC1-related intellectual disability - obstructive sleep apnea - mild dysmorphism syndrome (OMIM:615829, 3/17)
- ALDH6A1: methylmalonate semialdehyde dehydrogenase deficiency (OMIM:614105, 1/1)
- ALG12: ALG12-congenital disorder of glycosylation (OMIM:607143); ALG12-CDG (ORPHA:79324, occasional)
- ALX4: Potocki-Shaffer syndrome (ORPHA:52022, frequent)
- ANKRD17: Chopra-Amiel-Gordon syndrome (OMIM:619504, 1/24)
- AP1S2: Fried syndrome (ORPHA:85335, frequent)
- AP4B1: hereditary spastic paraplegia 47 (OMIM:614066); Severe intellectual disability and progressive spastic paraplegia (ORPHA:280763, occasional)
- AP4E1: hereditary spastic paraplegia 51 (OMIM:613744); Severe intellectual disability and progressive spastic paraplegia (ORPHA:280763, occasional)
- AP4M1 (adaptor related protein complex 4 subunit mu 1): hereditary spastic paraplegia 50 (OMIM:612936); Severe intellectual disability and progressive spastic paraplegia (ORPHA:280763, occasional)
- AP4S1: hereditary spastic paraplegia 52 (OMIM:614067); Severe intellectual disability and progressive spastic paraplegia (ORPHA:280763, occasional)
- APC: Cenani-Lenz syndrome (ORPHA:3258, occasional)
- ARID1A: intellectual disability, autosomal dominant 14 (OMIM:614607, 2/4)
- ARID1B: Coffin-Siris syndrome 1 (OMIM:135900)
- ARID2: Coffin-Siris syndrome 6 (OMIM:617808, 1/3)
- ARVCF (ARVCF delta catenin family member): 22q11.2 deletion syndrome (ORPHA:567, occasional)
- ASH1L: intellectual developmental disorder, autosomal dominant 52 (OMIM:617796, 2/2)
- ATXN7L3: Harel-Tora neurodevelopmental syndrome (OMIM:621377, 2/9)
- AUTS2: Autism spectrum disorder due to AUTS2 deficiency (ORPHA:352490, frequent); autism spectrum disorder due to AUTS2 deficiency (OMIM:615834, 10/23)
- BCAS3: Hengel-Maroofian-Schols syndrome (OMIM:619641, 8/11)
- BCL11B: immunodeficiency 49 (OMIM:617237)
- BPTF: 17q24.2 microdeletion syndrome (ORPHA:529962, frequent)
- C1GALT1C1: hemolytic uremic syndrome, atypical, 8, with rhizomelic short stature (OMIM:301110, 1/2)
- CCBE1: Hennekam syndrome (ORPHA:2136, occasional)
- CCDC22 (CCC complex scaffolding subunit CCDC22): Ritscher-Schinzel syndrome 2 (OMIM:300963, 2/2)
- CDC42: Takenouchi-Kosaki syndrome (OMIM:616737, 2/2); Takenouchi-Kosaki syndrome (ORPHA:487796, occasional)
- CDC42BPB: Chilton-Okur-Chung neurodevelopmental syndrome (OMIM:619841, 1/14)
- CDH11: Branchioskeletogenital syndrome (ORPHA:1299, frequent)
- CDH2: agenesis of corpus callosum, cardiac, ocular, and genital syndrome (OMIM:618929, 1/9)
- CDK13: congenital heart defects, dysmorphic facial features, and intellectual developmental disorder (OMIM:617360, 1/7)
- CDON: Microform holoprosencephaly (ORPHA:280200, frequent)
- CHAMP1: neurodevelopmental disorder with hypotonia, impaired language, and dysmorphic features (OMIM:616579, 5/5)
- CHD5: parenti-mignot neurodevelopmental syndrome (OMIM:619873, 3/16)
- CKAP2L: Filippi syndrome (ORPHA:3255, frequent); Filippi syndrome (OMIM:272440)
- CLCN3: neurodevelopmental disorder with hypotonia and brain abnormalities (OMIM:619512, 2/9)
- CNOT3: intellectual developmental disorder with speech delay, autism, and dysmorphic facies (OMIM:618672, 4/16)
- CNTNAP2: cortical dysplasia-focal epilepsy syndrome (OMIM:610042, 1/43)
- COL3A1: polymicrogyria with or without vascular-type Ehlers-Danlos syndrome (OMIM:618343)
- COMT: 22q11.2 deletion syndrome (ORPHA:567, occasional)
- CPLX1: Wolf-Hirschhorn syndrome (ORPHA:280, very frequent); Wolf-Hirschhorn syndrome (OMIM:194190, frequent)
- CREBBP: Menke-Hennekam syndrome 1 (OMIM:618332, 4/24)
- CRELD1: Jeffries-Lakhani neurodevelopmental syndrome (OMIM:620771, 1/18)
- CRIPTO: Microform holoprosencephaly (ORPHA:280200, frequent)
- CTBP1: Wolf-Hirschhorn syndrome (ORPHA:280, very frequent); Wolf-Hirschhorn syndrome (OMIM:194190, frequent)
- CTCF: CTCF-related neurodevelopmental disorder (OMIM:615502, 1/46); CTCF-related neurodevelopmental disorder (ORPHA:363611, occasional)
- CUL4B (cullin 4B): X-linked intellectual disability, Cabezas type (ORPHA:85293, very frequent)
- DENND5A: developmental and epileptic encephalopathy, 49 (OMIM:617281, 3/3)
- DHX37: neurodevelopmental disorder with brain anomalies and with or without vertebral or cardiac anomalies (OMIM:618731, 1/5)
- DISP1 (dispatched RND transporter family member 1): Microform holoprosencephaly (ORPHA:280200, frequent)
- DLK1 (delta like non-canonical Notch ligand 1): Kagami-Ogata syndrome due to paternal uniparental disomy of chromosome 14 (ORPHA:96334, occasional); Temple syndrome due to paternal 14q32.2 hypomethylation (ORPHA:254531, occasional); Temple syndrome due to maternal uniparental disomy of chromosome 14 (ORPHA:96184, occasional)
- DLL1: Microform holoprosencephaly (ORPHA:280200, frequent)
- DOCK7: developmental and epileptic encephalopathy, 23 (OMIM:615859, 1/3); Early-onset epileptic encephalopathy-cortical blindness-intellectual disability-facial dysmorphism syndrome (ORPHA:411986, occasional)
- DPF2: Coffin-Siris syndrome 7 (OMIM:618027, 4/8)
- DPYSL5 (dihydropyrimidinase like 5): Ritscher-Schinzel syndrome 4 (OMIM:619435, 1/6)
- DVL1: Autosomal dominant Robinow syndrome (ORPHA:3107, occasional)
- DVL3: Autosomal dominant Robinow syndrome (ORPHA:3107, occasional)
- EDEM3: congenital disorder of glycosylation, type 2v (OMIM:619493, 6/12)
- EIF4A2: neurodevelopmental disorder with hypotonia and speech delay, with or without seizures (OMIM:620455, 1/1)
- ELFN1: Dursun-Ozgul neurodevelopmental syndrome (OMIM:621344, 4/4)
- EMC1 (ER membrane protein complex subunit 1): Global developmental delay-visual anomalies-progressive cerebellar atrophy-truncal hypotonia syndrome (ORPHA:480898, frequent); cerebellar atrophy, visual impairment, and psychomotor retardation; (OMIM:616875, 3/7)
- EPB41L1 (erythrocyte membrane protein band 4.1 like 1): intellectual disability, autosomal dominant 11 (OMIM:614257, 5/11)
- ERCC1: cerebrooculofacioskeletal syndrome 4 (OMIM:610758, 1/1)
- ERLIN2: Recessive intellectual disability-motor dysfunction-multiple joint contractures syndrome (ORPHA:280384, occasional); Autosomal spastic paraplegia type 18 (ORPHA:209951, occasional)
- EXT2: Potocki-Shaffer syndrome (ORPHA:52022, frequent)
- FAT4: Hennekam syndrome (ORPHA:2136, occasional)
- FBXO11 (F-box protein 11): intellectual developmental disorder with dysmorphic facies and behavioral abnormalities (OMIM:618089, 1/20)
- FEM1B (fem-1 homolog B): neurodevelopmental disorder with behavioral, ear, and skeletal abnormalities (OMIM:621263, 1/5)
- FGF8: Microform holoprosencephaly (ORPHA:280200, frequent)
- FGFR1: Microform holoprosencephaly (ORPHA:280200, frequent)
- FGFRL1: Wolf-Hirschhorn syndrome (OMIM:194190, frequent)
- FIG4 (FIG4 phosphoinositide 5-phosphatase): Yunis-Varon syndrome (ORPHA:3472, frequent); Yunis-Varon syndrome (OMIM:216340, 9/15)
- FOXH1: Microform holoprosencephaly (ORPHA:280200, frequent)
- FOXL2: Blepharophimosis-ptosis-epicanthus inversus syndrome plus (ORPHA:572333, frequent)
- FREM1: BNAR syndrome (OMIM:608980)
- FRYL: Pan-Chung-Bellen syndrome (OMIM:621049, 1/14)
- FZD2: Autosomal dominant Robinow syndrome (ORPHA:3107, occasional)
- GALNT2: congenital disorder of glycosylation, type iit (OMIM:618885)
- GAS1 (growth arrest specific 1): Microform holoprosencephaly (ORPHA:280200, frequent)
- GATAD2B: Severe intellectual disability-poor language-strabismus-grimacing face-long fingers syndrome (ORPHA:363686, frequent); severe intellectual disability-poor language-strabismus-grimacing face-long fingers syndrome (OMIM:615074, 4/4)
- GLI2: Microform holoprosencephaly (ORPHA:280200, frequent); holoprosencephaly 9 (OMIM:610829)
- GMPPA: alacrima, achalasia, and impaired intellectual development syndrome (OMIM:615510, 2/2)
- GNB1: intellectual developmental disorder, autosomal dominant 42 (OMIM:616973, 1/13)
- GON4L: Li-Takada-Miyake syndrome (OMIM:621212, 1/3)
- GP1BB: 22q11.2 deletion syndrome (ORPHA:567, occasional)
- GRIA3 (glutamate ionotropic receptor AMPA type subunit 3): X-linked intellectual disability due to GRIA3 mutations (ORPHA:364028, occasional)
- GRIA4: neurodevelopmental disorder with or without seizures and gait abnormalities (OMIM:617864, 1/5)
- H4C11: Tessadori-van Haaften neurodevelopmental syndrome 2 (OMIM:619759, 1/1)
- H4C5 (H4 clustered histone 5): Tessadori-Van Haaften neurodevelopmental syndrome 3 (OMIM:619950, 1/17)
- H4C9: Tessadori-Van Haaften neurodevelopmental syndrome 4 (OMIM:619951, 2/3)
- HDAC6: X-linked dominant chondrodysplasia, Chassaing-Lacombe type (ORPHA:163966, occasional)
- HECTD4: neurodevelopmental disorder with seizures, spasticity, and complete or partial agenesis of the corpus callosum (OMIM:620250, 1/7)
- HIRA: 22q11.2 deletion syndrome (ORPHA:567, occasional)
- HIVEP2: intellectual developmental disorder, autosomal dominant 43 (OMIM:616977, 1/3)
- HNRNPH2: intellectual developmental disorder, X-linked, syndromic, Bain type (OMIM:300986, 3/6)
- HOXB1: facial paresis, hereditary congenital, 3 (OMIM:614744, 1/2)
- HUWE1: intellectual developmental disorder, X-linked, syndromic, Turner type (OMIM:309590, 10/21)
- IFT57: orofaciodigital syndrome 18 (OMIM:617927)
- IKZF2: ICHAD syndrome (OMIM:621234, 1/1)
- INPP4A: neurodevelopmental disorder with growth impairment, quadriparesis, and poor or absent speech (OMIM:621354, 1/1)
- IREB2: neurodegeneration, early-onset, with choreoathetoid movements and microcytic anemia (OMIM:618451, 1/1)
- ITCH: syndromic multisystem autoimmune disease due to ITCH deficiency (OMIM:613385, 1/1)
- JARID2: developmental delay with variable intellectual disability and dysmorphic facies (OMIM:620098, 3/16)
- JKAMP: neurodevelopmental disorder with seizures and impaired intellectual and language development (OMIM:621533, 1/1)
- JMJD1C: 22q11.2 deletion syndrome (ORPHA:567, occasional)
- KAT6A: autosomal dominant intellectual disability-craniofacial anomalies-cardiac defects syndrome (OMIM:616268, 2/5)
- KCNH1: Zimmermann-Laband syndrome 1 (OMIM:135500, 1/6)
- KCNJ6 (potassium inwardly rectifying channel subfamily J member 6): Keppen-Lubinsky syndrome (ORPHA:435628, very frequent); Keppen-Lubinsky syndrome (OMIM:614098)
- KCNK4: facial dysmorphism, hypertrichosis, epilepsy, intellectual/developmental delay, and gingival overgrowth syndrome (OMIM:618381, 3/3)
- KCNK9: Birk-Barel syndrome (ORPHA:166108, frequent); Birk-Barel syndrome (OMIM:612292, 13/19)
- KDF1: ectodermal dysplasia 12, hypohidrotic/hair/tooth/nail type (OMIM:617337, 3/6)
- KDM4B: intellectual developmental disorder, autosomal dominant 65 (OMIM:619320, 3/9)
- KDM6B: neurodevelopmental disorder with coarse facies and mild distal skeletal abnormalities (OMIM:618505, 2/2)
- KICS2 (KICSTOR subunit 2): autosomal recessive intellectual developmental disorder 83 (OMIM:621100, 3/6)
- KIDINS220: spastic paraplegia, intellectual disability, nystagmus, and obesity (OMIM:617296, 1/1)
- KIF26A: cortical dysplasia, complex, with other brain malformations 11 (OMIM:620156, 1/4)
- KIF7 (kinesin family member 7): acrocallosal syndrome (OMIM:200990, 18/59)
- KIFBP: Goldberg-Shprintzen syndrome (OMIM:609460)
- LARP7: Alazami syndrome (ORPHA:319671, frequent); microcephalic primordial dwarfism, Alazami type (OMIM:615071, 9/9)
- LETM1: Wolf-Hirschhorn syndrome (ORPHA:280, very frequent); Wolf-Hirschhorn syndrome (OMIM:194190, frequent)
- LRP4: Cenani-Lenz syndrome (ORPHA:3258, occasional)
- LRRC32: cleft palate, proliferative retinopathy, and developmental delay (OMIM:619074, 1/3)
- MADD: deeah syndrome (OMIM:619004, 2/12)
- MAN1B1: MAN1B1-CDG (ORPHA:397941, occasional); Rafiq syndrome (OMIM:614202, 4/9)
- MAP3K7: frontometaphyseal dysplasia 2 (OMIM:617137)
- MARK2: autosomal dominant intellectual developmental disorder 76 (OMIM:621285, 1/10)
- MCTP2: Distal deletion 15q syndrome (ORPHA:1596, frequent)
- MDGA2: developmental and epileptic encephalopathy 122 (OMIM:621608, 3/8)
- MED12 (mediator complex subunit 12): Lujan-Fryns syndrome (ORPHA:776, frequent); intellectual developmental disorder, X-linked, syndromic, Lujan-Fryns type (OMIM:309520, 7/7)
- MED12L: Nizon-Isidor syndrome (OMIM:618872, 1/7)
- MED25: congenital cataract-microcephaly-nevus flammeus simplex-severe intellectual disability syndrome (OMIM:616449, 3/6); Basel-Vanagaite-Smirin-Yosef syndrome (ORPHA:464738, frequent)
- MEF2C: 5q14.3 microdeletion syndrome (ORPHA:228384, frequent); neurodevelopmental disorder with hypotonia, stereotypic hand movements, and impaired language (OMIM:613443, 3/6)
- MEG3: Kagami-Ogata syndrome due to paternal uniparental disomy of chromosome 14 (ORPHA:96334, occasional); Temple syndrome due to paternal 14q32.2 hypomethylation (ORPHA:254531, occasional); Temple syndrome due to maternal uniparental disomy of chromosome 14 (ORPHA:96184, occasional)
- MEIS2: Cleft palate-congenital heart defect-intellectual disability syndrome due to 15q14 microdeletion (ORPHA:261190, frequent)
- MID2: intellectual developmental disorder, X-linked 101 (OMIM:300928, 1/6)
- MTX2: mandibuloacral dysplasia progeroid syndrome (OMIM:619127, 1/7)
- NAA10: Ogden syndrome (OMIM:300855, 1/8)
- NELFA: Wolf-Hirschhorn syndrome (ORPHA:280, very frequent)
- NEXMIF: X-linked intellectual disability, Cantagrel type (OMIM:300912, 1/7); X-linked intellectual disability, Cantagrel type (ORPHA:85277, very frequent)
- NFIX: 19p13.3 microduplication syndrome (ORPHA:447980, frequent); Marshall-Smith syndrome (OMIM:602535, 13/19)
- NKAP: intellectual developmental disorder, X-linked, syndromic, Hackmann-Di Donato type (OMIM:301039, 7/10)
- NODAL: Microform holoprosencephaly (ORPHA:280200, frequent)
- NOG: multiple synostoses syndrome 1 (OMIM:186500)
- NONO: intellectual developmental disorder, X-linked, syndromic 34 (OMIM:300967, 1/1); Macrocephaly-intellectual disability-left ventricular non compaction syndrome (ORPHA:466791, occasional)
- NR4A2: Developmental delay-language impairment-dopa responsive dystonia-parkinsonism syndrome due to 2q24 microdeletion (ORPHA:1617, frequent)
- NSD2: Wolf-Hirschhorn syndrome (ORPHA:280, very frequent); Wolf-Hirschhorn syndrome (OMIM:194190, frequent); Rauch-Steindl syndrome (OMIM:619695, 2/2)
- NSRP1: neurodevelopmental disorder with spasticity, seizures, and brain abnormalities (OMIM:620001, 2/6)
- NSUN2: intellectual developmental disorder, autosomal recessive 5 (OMIM:611091)
- NXN: Autosomal recessive Robinow syndrome (ORPHA:1507, occasional)
- OPHN1: intellectual developmental disorder, X-linked, syndromic, Billuart type (OMIM:300486)
- PARS2: developmental and epileptic encephalopathy, 75 (OMIM:618437)
- PCDHGC4: neurodevelopmental disorder with poor growth and skeletal anomalies (OMIM:619880, 2/19)
- PDE4D: PDE4D haploinsufficiency syndrome (ORPHA:439822, frequent)
- PGAP2: Hyperphosphatasia-intellectual disability syndrome (ORPHA:247262, occasional)
- PGAP3: Hyperphosphatasia-intellectual disability syndrome (ORPHA:247262, occasional)
- PHF21A: Potocki-Shaffer syndrome (ORPHA:52022, frequent)
- PHIP: PHIP-related behavioral problems-intellectual disability-obesity-dysmorphic features syndrome (OMIM:617991, 1/3)
- PIGG: Wolf-Hirschhorn syndrome (ORPHA:280, very frequent)
- PIGL (phosphatidylinositol glycan anchor biosynthesis class L): Hyperphosphatasia-intellectual disability syndrome (ORPHA:247262, occasional); CHIME syndrome (ORPHA:3474, very frequent); CHIME syndrome (OMIM:280000, 6/7)
- PIGO: Hyperphosphatasia-intellectual disability syndrome (ORPHA:247262, occasional)
- PIGV: hyperphosphatasia with impaired intellectual development syndrome 1 (OMIM:239300); Hyperphosphatasia-intellectual disability syndrome (ORPHA:247262, occasional)
- PIGW: Hyperphosphatasia-intellectual disability syndrome (ORPHA:247262, occasional)
- PIGY: Hyperphosphatasia-intellectual disability syndrome (ORPHA:247262, occasional)
- PITX2 (paired like homeodomain 2): Axenfeld-Rieger syndrome type 1 (OMIM:180500)
- POGZ: White-Sutton syndrome (ORPHA:468678, very rare); intellectual disability-microcephaly-strabismus-behavioral abnormalities syndrome (OMIM:616364, 17/47)
- POLR3A: Wiedemann-Rautenstrauch syndrome (ORPHA:3455, very frequent)
- PPP1R15B: Primary microcephaly-mild intellectual disability-young-onset diabetes syndrome (ORPHA:391408, occasional)
- PPP2CA (protein phosphatase 2 catalytic subunit alpha): Houge-Janssens syndrome 3 (OMIM:618354, 3/16)
- PPP3CA: developmental and epileptic encephalopathy 91 (OMIM:617711, 1/6)
- PQBP1 (polyglutamine binding protein 1): X-linked intellectual disability, Porteous type (ORPHA:93945, frequent); Renpenning syndrome (OMIM:309500, 14/20)
- PRKACA: cardioacrofacial dysplasia 1 (OMIM:619142, 1/2)
- PRKACB: cardioacrofacial dysplasia 2 (OMIM:619143, 1/4)
- PSMC3: deafness, cataract, impaired intellectual development, and polyneuropathy (OMIM:619354, 2/3)
- PSMD12: 17q24.2 microdeletion syndrome (ORPHA:529962, frequent)
- PTCH1: Microform holoprosencephaly (ORPHA:280200, frequent)
- PTH1R: Eiken syndrome (OMIM:600002, 1/1)
- PUS7: intellectual developmental disorder with abnormal behavior, microcephaly, and short stature (OMIM:618342, 1/3)
- RAB18: Micro syndrome (ORPHA:2510, very frequent)
- RAB3GAP1: Cataract-intellectual disability-hypogonadism syndrome (ORPHA:1387, very frequent); Micro syndrome (ORPHA:2510, very frequent)
- RAB3GAP2: Martsolf syndrome 1 (OMIM:212720, 2/2); Cataract-intellectual disability-hypogonadism syndrome (ORPHA:1387, very frequent); Micro syndrome (ORPHA:2510, very frequent)
- RAI1: Smith-Magenis syndrome (ORPHA:819, frequent)
- RALA: Hiatt-Neu-Cooper neurodevelopmental syndrome (OMIM:619311)
- RAP1GDS1 (Rap1 GTPase-GDP dissociation stimulator 1): Alfadhel syndrome (OMIM:620655, 2/2)
- RNF2: Luo-Schoch-Yamamoto syndrome (OMIM:619460, 1/2)
- RNU4-2: neurodevelopmental disorder with hypotonia, brain anomalies, distinctive facies, and absent language (OMIM:620851, 4/49)
- RNU4ATAC: microcephalic osteodysplastic primordial dwarfism type I (OMIM:210710, 1/10)
- ROR2: Autosomal recessive Robinow syndrome (ORPHA:1507, occasional); autosomal recessive Robinow syndrome (OMIM:268310, 6/22)
- RREB1: 22q11.2 deletion syndrome (ORPHA:567, occasional)
- RTL1: Kagami-Ogata syndrome due to paternal uniparental disomy of chromosome 14 (ORPHA:96334, occasional); Temple syndrome due to paternal 14q32.2 hypomethylation (ORPHA:254531, occasional); Temple syndrome due to maternal uniparental disomy of chromosome 14 (ORPHA:96184, occasional)
- RUNX2: metaphyseal dysplasia-maxillary hypoplasia-brachydacty syndrome (OMIM:156510)
- SATB2: SATB2-associated syndrome due to a chromosomal rearrangement (ORPHA:251028, occasional)
- SCN4A: congenital myopathy 22B (OMIM:620369, 1/10)
- SEC24C: 22q11.2 deletion syndrome (ORPHA:567, occasional)
- SETBP1 (SET binding protein 1): Schinzel-Giedion syndrome (ORPHA:798, very rare)
- SH3PXD2B (SH3 and PX domains 2B): Frank-Ter Haar syndrome (ORPHA:137834, very frequent)
- SHH: Microform holoprosencephaly (ORPHA:280200, frequent)
- SHMT2: neurodevelopmental disorder with cardiomyopathy, spasticity, and brain abnormalities (OMIM:619121, 1/5)
- SIN3A: chromosome 15q24 deletion syndrome (OMIM:613406, 1/11)
- SIX3 (SIX homeobox 3): Microform holoprosencephaly (ORPHA:280200, frequent)
- SLC35A1: SLC35A1-congenital disorder of glycosylation (OMIM:603585)
- SLC35A2: SLC35A2-congenital disorder of glycosylation (OMIM:300896, 2/3)
- SLC6A1: Proximal 3p25.3 microdeletion syndrome (ORPHA:435638, occasional)
- SLC6A11: Proximal 3p25.3 microdeletion syndrome (ORPHA:435638, occasional)
- SMAD4: Myhre syndrome (OMIM:139210, 19/19)
- SMARCA2 (SWI/SNF related BAF chromatin remodeling complex subunit ATPase 2): blepharophimosis-impaired intellectual development syndrome (OMIM:619293, 4/14)
- SMARCA4: intellectual disability, autosomal dominant 16 (OMIM:614609, 5/11)
- SMARCE1 (SWI/SNF related BAF chromatin remodeling complex subunit E1): Coffin-Siris syndrome 5 (OMIM:616938)
- SMC1A: developmental and epileptic encephalopathy, 85, with or without midline brain defects (OMIM:301044, 1/10)
- SMPD4: neurodevelopmental disorder with microcephaly, arthrogryposis, and structural brain anomalies (OMIM:618622, 2/21)
- SMS (spermine synthase): intellectual developmental disorder, X-linked, syndromic, Snyder-Robinson type (OMIM:309583); X-linked intellectual disability, Snyder type (ORPHA:3063, very rare)
- SON: ZTTK syndrome (OMIM:617140); ZTTK syndrome (ORPHA:500150, occasional)
- SOX11: intellectual developmental disorder with microcephaly and with or without ocular malformations or hypogonadotropic hypogonadism (OMIM:615866, 1/2)
- SPEN (spen family transcriptional repressor): Radio-Tartaglia syndrome (OMIM:619312, 2/32)
- SPOUT1: neurodevelopmental disorder with poor growth, seizures, and brain abnormalities (OMIM:621154, 1/1)
- SPTBN1: developmental delay, impaired speech, and behavioral abnormalities (OMIM:619475, 1/29)
- SRCAP: Floating-Harbor syndrome (ORPHA:2044, occasional); Floating-Harbor syndrome (OMIM:136140, 12/14)
- STAG2: Mullegama-Klein-Martinez syndrome (OMIM:301022)
- STIM1 (stromal interaction molecule 1): Stormorken syndrome (OMIM:185070, 2/6)
- SUFU: Microform holoprosencephaly (ORPHA:280200, frequent)
- TAF4: intellectual developmental disorder, autosomal dominant 73 (OMIM:620450, 2/2)
- TALDO1: transaldolase deficiency (OMIM:606003)
- TAOK1: developmental delay with or without intellectual impairment or behavioral abnormalities (OMIM:619575, 1/8)
- TBC1D20: Micro syndrome (ORPHA:2510, very frequent)
- TBR1: Developmental delay-language impairment-dopa responsive dystonia-parkinsonism syndrome due to 2q24 microdeletion (ORPHA:1617, frequent)
- TBX1: DiGeorge syndrome (OMIM:188400); 22q11.2 deletion syndrome (ORPHA:567, occasional)
- TCF3 (transcription factor 3): agammaglobulinemia 8b, autosomal recessive (OMIM:619824, 2/2)
- TCF4: Pitt-Hopkins syndrome (OMIM:610954); Pitt-Hopkins syndrome (ORPHA:2896, very frequent)
- TCTN3: Orofaciodigital syndrome type 4 (ORPHA:2753, occasional)
- TFAP2B: Char syndrome (OMIM:169100); Char syndrome (ORPHA:46627, very frequent)
- TGIF1: Microform holoprosencephaly (ORPHA:280200, frequent)
- TMEM237: Joubert syndrome 14 (OMIM:614424)
- TMEM70: TMEM70-related mitochondrial encephalo-cardio-myopathy (ORPHA:1194, very frequent)
- TMEM94: intellectual developmental disorder with cardiac defects and dysmorphic facies (OMIM:618316, 2/10)
- TMLHE (trimethyllysine hydroxylase, epsilon): epsilon-trimethyllysine hydroxylase deficiency (OMIM:300872, 1/2)
- TNPO2: intellectual developmental disorder with hypotonia, impaired speech, and dysmorphic facies (OMIM:619556)
- TRAPPC9: intellectual developmental disorder, autosomal recessive 13 (OMIM:613192, 2/3)
- TRIO: intellectual developmental disorder, autosomal dominant 44, with microcephaly (OMIM:617061, 1/4)
- TRIP12: Clark-Baraitser syndrome (OMIM:617752, 1/8)
- TRMT10A: Primary microcephaly-mild intellectual disability-young-onset diabetes syndrome (ORPHA:391408, occasional)
- TRPM3 (transient receptor potential cation channel subfamily M member 3): neurodevelopmental disorder with hypotonia, dysmorphic facies, and skeletal anomalies, with or without seizures (OMIM:620224, 3/7)
- TRRAP: developmental delay with or without dysmorphic facies and autism (OMIM:618454)
- TSPAN7: intellectual developmental disorder, X-linked 58 (OMIM:300210, 1/1)
- TTC5 (tetratricopeptide repeat domain 5): neurodevelopmental disorder with cerebral atrophy and variable facial dysmorphism (OMIM:619244, 2/8)
- TWIST1: Sweeney-Cox syndrome (OMIM:617746, 1/2)
- TWIST2: Focal facial dermal dysplasia type III (ORPHA:1807, frequent)
- TXNL4A: choanal atresia-hearing loss-cardiac defects-craniofacial dysmorphism syndrome (OMIM:608572, 12/14)
- UBE3B: Oculocerebrofacial syndrome, Kaufman type (ORPHA:2707, frequent)
- UFD1: 22q11.2 deletion syndrome (ORPHA:567, occasional)
- UGGT1 (UDP-glucose glycoprotein glucosyltransferase 1): Congenital disorder of glycosylation, type IICC (OMIM:621381, 2/3)
- UNC80: hypotonia, infantile, with psychomotor retardation and characteristic facies 2 (OMIM:616801)
- UPF3B: Lujan-Fryns syndrome (ORPHA:776, frequent)
- VAC14: Yunis-Varon syndrome (ORPHA:3472, frequent)
- VPS13B: Cohen syndrome (OMIM:216550, 1/1); Cohen syndrome (ORPHA:193, very frequent)
- VPS51: pontocerebellar hypoplasia, type 13 (OMIM:618606, 1/2)
- WBP4: NEURODEVELOPMENTAL DISORDER WITH HYPOTONIA, FEEDING DIFFICULTIES, FACIAL DYSMORPHISM, AND BRAIN ABNORMALITIES (OMIM:620852, 3/9)
- WDR26: Skraban-Deardorff syndrome (OMIM:617616, 7/15)
- WDR4: microcephaly, growth deficiency, seizures, and brain malformations (OMIM:618346, 2/2)
- WHCR: Wolf-Hirschhorn syndrome (OMIM:194190, frequent)
- WLS: Zaki syndrome (OMIM:619648, 8/8)
- WNT4: Müllerian aplasia and hyperandrogenism (ORPHA:247768, occasional)
- WNT5A (Wnt family member 5A): Autosomal dominant Robinow syndrome (ORPHA:3107, occasional)
- ZBTB18: intellectual developmental disorder, autosomal dominant 22 (OMIM:612337, 1/1)
- ZDHHC9: Lujan-Fryns syndrome (ORPHA:776, frequent)
- ZEB2: Mowat-Wilson syndrome due to a ZEB2 point mutation (ORPHA:261552, frequent); Mowat-Wilson syndrome due to monosomy 2q22 (ORPHA:261537, frequent)
- ZIC2: Microform holoprosencephaly (ORPHA:280200, frequent)
- ZNF292: intellectual developmental disorder, autosomal dominant 64 (OMIM:619188, 3/15)
